Organism: Mus musculus
Source: Gene Ontology annotations
Aspect: biological process
Evidence codes: IDA direct assay; IGI genetic interaction; IMP mutant phenotype; IPI physical interaction; ISO sequence orthology; ISS sequence or structural similarity; NAS non-traceable author statement; TAS traceable author statement

Genes annotated directly (208):
- Abl1: involved in, IDA PMID:21690296
- Abl2: involved in, IDA PMID:12748290
- Agtr1a: involved in, IMP PMID:24206662
- Akt1: acts upstream of or within, IDA PMID:12145204; IDA PMID:14730361; IDA PMID:15192701; IDA (occurs in T cell) PMID:15937334; 1 more | involved in, IDA PMID:20333297; IDA (has input Foxo1) PMID:31915252; IDA (has input Mapkap1) PMID:31915252; ISO
- Akt2: acts upstream of or within, IDA PMID:21907143 | involved in, ISO
- Ang2 (angiogenin, ribonuclease A family, member 2): involved in, IMP PMID:25313067; IDA PMID:28096417
- App: acts upstream of or within, IMP PMID:16025111
- Ark2n: acts upstream of or within, IMP PMID:35882232
- Asb3: acts upstream of or within, IMP (occurs in colon; has input Nfkbia) PMID:39162488
- Atm: acts upstream of or within, IDA PMID:15364958 | involved in, ISO
- Atr: acts upstream of or within, IDA PMID:15364958
- Aurka: acts upstream of or within, IGI with Cdk5 (occurs in brain) PMID:17060449; ISO | involved in, ISO
- Blvra: acts upstream of or within, IMP PMID:27738106
- Brd4: acts upstream of or within, IPI with UniProtKB:O60563 PMID:16109376; IPI with UniProtKB:P50750 PMID:16109376
- Brsk2: involved in, IDA PMID:15705853; ISO
- Btk: acts upstream of or within, IDA PMID:12235209
- C1qtnf4: acts upstream of or within, IDA PMID:31917347
- Camk1: acts upstream of or within, IDA PMID:18332106; IGI with Hdac4 PMID:18332106
- Camk4: acts upstream of or within, IMP PMID:10964952; IDA PMID:11081517 | involved in, ISO
- Cbl (Cbl proto-oncogene): involved in, ISS
- Ccnb1: acts upstream of or within, IDA PMID:12124778
- Ccnd1: acts upstream of or within, IDA PMID:12124778; IDA PMID:12588994
- Ccne1: acts upstream of or within, IDA PMID:12124778; ISS PMID:10500095
- Ccnt1: acts upstream of or within, ISO PMID:16109376
- Cd2ap: acts upstream of or within, IMP PMID:14512504
- Cdc42: involved in, IMP (has input Tnk2) PMID:31219639
- Cdk1: acts upstream of or within, IDA PMID:12124778; IDA PMID:19139267
- Cdk2: acts upstream of or within, IDA PMID:12124778 | involved in, ISO
- Cdk4 (cyclin dependent kinase 4): acts upstream of or within, IDA PMID:12124778; IDA PMID:12588994
- Cdk5: acts upstream of or within, IDA PMID:11517264; IDA PMID:12372285; IDA PMID:15123626; IDA PMID:15489224; 4 more | involved in, ISO
- Cdk9: acts upstream of or within, ISO PMID:16109376
- Cfl1: acts upstream of or within, IDA PMID:17018287
- Chek1: acts upstream of or within, IDA PMID:15364958 | involved in, ISO
- Cilk1: involved in, IDA PMID:24797473; ISS; ISO
- Clk2: involved in, IDA PMID:20074525; ISO
- Clk3 (CDC-like kinase 3): involved in, IDA PMID:9307018; ISO
- Cmtm7: acts upstream of or within, IMP PMID:32022930
- Col6a1: acts upstream of or within, IMP PMID:19114551
- Comt: acts upstream of or within, IMP PMID:30238463
- Creb1 (cAMP responsive element binding protein 1): acts upstream of or within, ISO PMID:8798441
- Csnk1a1: involved in, IDA PMID:21930935; ISO
- Csnk1d: involved in, IDA PMID:19414593; IMP PMID:21930935; ISS; ISO
- Csnk1e: acts upstream of or within, IDA PMID:14966280 | involved in, IDA PMID:14701732; IDA PMID:19414593; IMP PMID:21930935; ISO
- Csnk2a1: acts upstream of or within, IDA PMID:12432063; IDA PMID:15284227; IDA PMID:18191828
- Csnk2a2: acts upstream of or within, IDA PMID:14644449; IMP (occurs in striatum neuron; has input PR:000049838; has output PR:000049834) PMID:18496528; IDA PMID:27998980
- Dapk1: involved in, IDA PMID:11485996; ISO
- Dapk2: involved in, ISO; ISS PMID:10376525
- Dapk3: involved in, IDA PMID:9488481; ISO
- Dguok: acts upstream of or within, IDA PMID:10455141
- Drd1: acts upstream of or within, IDA (occurs in striatum neuron; occurs in nucleus) PMID:18496528
- Dyrk3: involved in, IDA PMID:12356771; ISO
- Edn1: involved in, IDA (has input Tnk2) PMID:31219639
- Ednra: involved in, IMP (has input Tnk2) PMID:31219639
- Eif2a (eukaryotic translation initiation factor 2A): acts upstream of or within, IDA (occurs in pancreas) PMID:16705175
- Eif2ak2: acts upstream of or within, IDA PMID:15542627; IDA PMID:7519779 | involved in, ISO
- Eif2ak3 (eukaryotic translation initiation factor 2 alpha kinase 3): acts upstream of or within, IMP PMID:10882126; IMP PMID:11430819; IMP PMID:11997520; IDA PMID:12388085; 4 more | involved in, ISO
- Eif2ak4: involved in, IDA PMID:10504407; IMP PMID:11106749; IMP PMID:16054071; IMP PMID:16121183
- Ephb2: acts upstream of or within, IDA (occurs in retinal ganglion cell) PMID:12971893
- Epsti1: acts upstream of or within, IMP PMID:29217193
- Errfi1: acts upstream of or within, IMP PMID:22136853; IMP PMID:28925396; IDA PMID:29843645
- Fam20c: involved in, IDA PMID:22900076; ISO
- Fer: acts upstream of or within, IDA PMID:12192036
- Fyn: acts upstream of or within, IMP PMID:16190898; IMP PMID:9892651
- Garem1: acts upstream of or within, ISS PMID:36084556
- Gimap6: acts upstream of or within, IMP (occurs in splenocyte) PMID:29718959
- Gpr180: acts upstream of or within, IDA PMID:37111058
- Gpr39: acts upstream of or within, IMP PMID:38306424
- Grk2: acts upstream of or within, IDA PMID:15218143
- Grk6: involved in, IDA PMID:10446210; ISO
- Gsk3a: acts upstream of or within, IDA PMID:14730361 | involved in, IMP PMID:16543145
- Gsk3b: acts upstream of or within, IDA PMID:12432063; IDA PMID:12805290; IDA PMID:14730361; IDA PMID:17026964; 1 more | involved in, IMP PMID:16543145; ISO
- Haspin: involved in, IDA PMID:10358056; IMP PMID:25645018; ISO
- Hipk1: involved in, ISO; ISS PMID:9748262
- Hipk2: involved in, IDA PMID:9748262; ISO
- Hipk3: involved in, ISO; ISS PMID:9748262
- Hipk4: acts upstream of or within, IDA (has input Mbp) PMID:18022393
- Hsf1: acts upstream of or within, IDA PMID:18755693
- Hunk: acts upstream of or within, IDA PMID:10662544
- Hus1: acts upstream of or within, IDA PMID:11790307; IMP PMID:12529385
- Igf1r: acts upstream of or within, IDA (occurs in neuron; occurs in cerebellum) PMID:18216249
- Igfbp3: acts upstream of or within, ISO PMID:17434920
- Ikbip: acts upstream of or within, IMP PMID:31826938
- Ilf3: involved in, IDA PMID:21123651; ISO
- Invs: acts upstream of or within, IMP (has input Anks6) PMID:29395339
- Irak3: involved in, IDA PMID:12054681; ISO
- Itk: involved in, IMP PMID:15662016
- Itpripl1: acts upstream of or within, IMP PMID:38614099
- Kcnq2: acts upstream of or within, IMP PMID:21466805
- Kcnq3: acts upstream of or within, IMP PMID:21466805
- Khdc3: acts upstream of or within, IMP (occurs in 2-cell stage embryo) PMID:19376971
- Kit: acts upstream of or within, IDA PMID:11805142
- Klhl3: involved in, IMP PMID:24821705; IGI with Wnk4 PMID:28743496
- Large1 (LARGE xylosyl- and glucuronyltransferase 1): acts upstream of or within, IMP PMID:20044576
- Lats2: acts upstream of or within, IDA PMID:19289085 | involved in, ISS; ISO
- Lck: acts upstream of or within, IDA PMID:9169414
- Limk2: acts upstream of or within, IMP PMID:11784110 | involved in, ISS; ISO
- Lrrk2: acts upstream of or within, IDA (has input PR:000049893; has output PR:000049890) PMID:27798112; IMP (has input PR:000049893; has output PR:000049890) PMID:27798112; ISO PMID:16980962 | involved in, IMP PMID:28720718; ISO
- Map2k1: acts upstream of or within, IMP PMID:15896720; IGI with Map2k2 PMID:19047410 | involved in, ISO
- Map2k2 (mitogen-activated protein kinase kinase 2): acts upstream of or within, IGI with Map2k1 PMID:19047410 | involved in, ISO
- Map2k6 (mitogen-activated protein kinase kinase 6): acts upstream of or within, IDA PMID:12213961; IDA PMID:14744933
- Map3k10 (mitogen-activated protein kinase kinase kinase 10): acts upstream of or within, IPI with UniProtKB:P61201 PMID:15062575
- Map3k20: involved in, IDA PMID:11042189; ISO
- Map3k7: acts upstream of or within, IDA PMID:12464436 | involved in, IDA PMID:28842570; ISO
- Map4k1: involved in, IDA PMID:9003777; ISO
- Map4k4: involved in, IDA PMID:9135144; ISO
- Mapk1: acts upstream of or within, IDA PMID:11841548; IDA PMID:14744933; IDA PMID:15284227; IMP PMID:15896720 | involved in, ISO
- Mapk10: involved in, IMP PMID:22441692; ISO
- Mapk14: acts upstream of or within, IDA PMID:15767678; IDA (occurs in T cell) PMID:15937334; IMP (occurs in T cell) PMID:15937334 | involved in, ISO
- Mapk3 (mitogen-activated protein kinase 3): acts upstream of or within, IDA PMID:11841548; IDA PMID:15383658 | involved in, ISO
- Mapk6: involved in, IDA PMID:15577943
- Mapk7: involved in, IDA PMID:14515274; ISO
- Mapk8 (mitogen-activated protein kinase 8): acts upstream of or within, IDA PMID:15767678; IDA PMID:24889144 | involved in, IMP PMID:22441692; ISO
- Mapk9 (mitogen-activated protein kinase 9): acts upstream of or within, IDA PMID:24889144 | involved in, IMP PMID:22441692; ISO
- Mapkapk2 (MAP kinase-activated protein kinase 2): involved in, IDA PMID:9628873
- Mast1: involved in, ISS
- Mast2: involved in, IDA PMID:8246979
- Mcemp1: acts upstream of or within, IMP PMID:37041174
- Mink1: involved in, IDA PMID:10708748; ISO
- Mir1896: involved in, IDA (occurs in astrocyte; has input Stat3) PMID:30294880
- Mir409: involved in, IDA (occurs in astrocyte; has input Stat3) PMID:30294880
- Mir423: acts upstream of or within negative effect, IDA PMID:28411267; IMP PMID:28411267
- Mir875: involved in, IDA (has input Akt1) PMID:32188878
- Mknk1: involved in, IDA PMID:9155017; ISO
- Mknk2 (MAP kinase-interacting serine/threonine kinase 2): involved in, IDA PMID:9155017; ISO
- Morc3: acts upstream of or within, ISO PMID:17332504
- Mtor: acts upstream of or within, ISO PMID:15467718; ISO (has input Rps6kb1) PMID:31915252 | involved in, ISO
- Ndp: acts upstream of or within, IDA PMID:29079753
- Nek2 (NIMA (never in mitosis gene a)-related expressed kinase 2): acts upstream of or within, IDA PMID:14697346
- Nek3: involved in, IDA PMID:19509051
- Nek4: involved in, IDA PMID:10529384
- Nlk (nemo like kinase): involved in, IDA PMID:9448268
- Ntrk1: acts upstream of or within, IDA PMID:11877420 | involved in, ISO
- Obscn (obscurin, cytoskeletal calmodulin and titin-interacting RhoGEF): involved in, IDA (has input Cdh2) PMID:23392350
- Ooep: acts upstream of or within, IDA PMID:18191828
- P2rx7: acts upstream of or within, IMP (occurs in hippocampus) PMID:17306762
- Pak2: acts upstream of or within, ISO PMID:11805089
- Pik3c3: acts upstream of or within, IMP PMID:15010863
- Pik3cg: acts upstream of or within, IDA PMID:15192701
- Pik3r1: acts upstream of or within, IDA PMID:15192701
- Pim2: involved in, IDA PMID:15548703; ISO
- Pink1: involved in, IDA PMID:14607334; IDA PMID:32139798; ISO
- Plk1: acts upstream of or within, IMP PMID:22854038; ISO | involved in, IMP PMID:21637952; ISO
- Plk2: involved in, IDA PMID:12897130; ISO
- Ppme1: involved in, IMP (has input Irf3) PMID:31213650
- Ppp3cb (protein phosphatase 3, catalytic subunit, beta isoform): involved in, IMP (has input UniProtKB:Q2PQA9; occurs in type B pancreatic cell) PMID:11978799
- Prkaa2: involved in, IDA PMID:23332761; ISO
- Prkaca: acts upstream of or within, IDA PMID:15465019; IDA PMID:16481613; IDA PMID:17855365; IDA PMID:18191828; 3 more | involved in, ISO
- Prkacb: involved in, IDA PMID:9368018; ISO
- Prkar1a: acts upstream of or within, TAS PMID:7775586
- Prkar1b: acts upstream of or within, TAS PMID:7775586
- Prkca: acts upstream of or within, IDA PMID:12618484; IDA PMID:7741753 | involved in, IDA PMID:31578312; ISO
- Prkcb (protein kinase C, beta): acts upstream of or within, IDA PMID:12618484; IDA PMID:15545601
- Prkce: acts upstream of or within, IDA PMID:12551921
- Prkcq: acts upstream of or within, IDA PMID:12618484
- Prkcz: acts upstream of or within, IDA PMID:14730360 | involved in, ISO
- Prkg1: acts upstream of or within, IDA (has input Vasp; has output PR:000044496) PMID:22922339
- Prkra: acts upstream of or within, IDA PMID:10336432
- Prrt1: involved in, IMP PMID:31216424
- Pskh1: acts upstream of or within, IDA PMID:15526037
- Ptk2b: acts upstream of or within, IDA PMID:11274221
- Ptpra: acts upstream of or within, IDA PMID:14733908
- Rho: acts upstream of or within, IDA (occurs in retina) PMID:10097103
- Rock2: acts upstream of or within, IMP PMID:18524939 | involved in, ISO
- Rorc: acts upstream of or within, IMP PMID:15010863
- Ros1: involved in, IDA PMID:11266449; ISO
- Rps6ka2: acts upstream of or within, IDA PMID:15526037
- Rps6ka5: involved in, IDA PMID:12628924; ISO
- Rps6kb1 (ribosomal protein S6 kinase B1): acts upstream of or within, IDA PMID:15249583; IMP (occurs in fibroblast) PMID:15249583 | involved in, ISO
- Rps6kb2: acts upstream of or within, IDA PMID:15249583 | involved in, ISO
- Rsrc1: acts upstream of or within, IDA PMID:15798186
- Sgk1: acts upstream of or within, IDA PMID:15383658
- Sik1: acts upstream of or within, IDA PMID:12624099 | involved in, IDA PMID:15177563; IDA PMID:23993098; ISO
- Sik2: acts upstream of or within, IDA PMID:12624099 | involved in, IDA PMID:12624099; ISO
- Smad1: acts upstream of or within, IDA PMID:18776146
- Smad2: acts upstream of or within, IDA PMID:18990706
- Smad5: acts upstream of or within, IDA PMID:18776146
- Smad9: acts upstream of or within, IDA PMID:18776146
- Smok1: acts upstream of or within, IDA (occurs in sperm) PMID:10647005
- Smok2b: acts upstream of or within, IDA (occurs in sperm) PMID:10647005
- Sqstm1: involved in, IMP (part of protein import into nucleus; has input Atf2) PMID:32385399
- Src: acts upstream of or within, IDA PMID:11274221; IDA (occurs in T cell) PMID:15937334; IDA PMID:27994061
- Srpk1: involved in, IDA PMID:9446799; ISO
- Srpk2 (serine/arginine-rich protein specific kinase 2): involved in, IDA PMID:9446799; ISO
- Srpk3: acts upstream of or within, IDA PMID:16140986
- St3gal1: acts upstream of or within, IDA PMID:9184827
- Stat4: acts upstream of or within, IDA PMID:11489994
- Stk11: acts upstream of or within, IMP (occurs in bone marrow macrophage; has input Hdac4) PMID:24768298 | involved in, IDA PMID:25329316; ISS; ISO
- Stk16: involved in, IDA PMID:9712705
- Stk25: acts upstream of or within, IMP PMID:19451227 | involved in, ISO
- Stk31 (serine threonine kinase 31): acts upstream of or within, IDA PMID:22205278
- Stk38l: acts upstream of or within, ISO PMID:15037617 | involved in, ISS; ISO
- Stk39: involved in, IMP PMID:16530727; IMP PMID:24761002; IMP PMID:31786261; ISO
- Stk4: acts upstream of or within, ISO PMID:11805089 | involved in, ISO
- Tgfb1: acts upstream of or within, IDA PMID:12208849; IGI with Wnt5a PMID:17898001; IDA PMID:29715368
- Tgfbr2: acts upstream of or within, TAS PMID:11893733
- Trim24: acts upstream of or within, IDA PMID:10562550
- Trim28: acts upstream of or within, IDA PMID:10562550
- Trpm7: acts upstream of or within, IDA PMID:16407977 | involved in, ISO
- Ugt1a1: acts upstream of or within, IMP PMID:33961837
- Umod: acts upstream of or within positive effect, IDA PMID:21737451; IMP PMID:21737451
- Vrk1: acts upstream of or within, IDA PMID:14645249
- Vrk2 (vaccinia related kinase 2): acts upstream of or within, IDA PMID:14645249
- Wee1: acts upstream of or within, IDA PMID:7551544
- Wnk1: acts upstream of or within, IDA PMID:15350218 | involved in, ISO
- Wnk2: involved in, IDA PMID:21733846; ISO
- Wnk4: involved in, IMP PMID:22114204; IMP PMID:24655003; IMP PMID:24761002; IGI with MGI:MGI:5646378 PMID:28743496; 4 more
- Wnt5a (WNT family member 5A): acts upstream of or within, IGI with Tgfb1 PMID:17898001
- Zap70: acts upstream of or within, IDA PMID:9169414 | involved in, ISO

Genes annotated directly: involved in, ISO (90):
Lyn Taok1 Pdk4 Pdk2 Tgfbr1 Map3k6 Mertk Braf Mapk11 Nim1k Map3k12 Slk Csnk1g3 Txk Trp53rkb Pak3 Adm2 Prkcd Plk4 Map3k9 Cdc42bpa Mapk12 Ip6k3 Mapk13 Camk1g
Prkd2 Nek1 Camk2a Tlk2 Prkci Pkn1 Map3k11 Pak1 Maml1 Phkb Mapk15 Cops8 Tssk4 Map2k4 Akt3 Dyrk1b Pim3 Map3k1 Nek10 Flt1 Map2k7 Ikbkb Taok3 Tyro3 Phkg2
Cops2 Map3k13 Syk Pim1 Map2k5 Irak1 Araf Hcst Grm5 Jak1 Csk Csnk1g2 Grk3 Mast3 Pdk1 Rps6ka1 Tlk1 Prkaa1 Calca Mylk2 Dclk1 Raf1 Lmtk2 Map3k2 Fastk
Chek2 Rara Ilk Prkdc Insr Cdk7 Phkg1 Nek6 Stk3 Csnk1g1 Hk1 Cdc25b Map3k14 Grk4 Phka2

Genes annotated directly: involved in, ISS; ISO (46):
Aak1, Aurkc, Brsk1, Camk2d, Camkk2, Cdc42bpb, Cdc42bpg, Dmpk, Dyrk1a, Dyrk2, Ern1, Ern2, Gas6, Glyctk, Lats1, Limk1, Mak, Map4k2, Map4k3, Mark1, Mark2, Mark3, Mark4, Nek11, Nek7,
Nuak1, Nuak2, Oxsr1, Pask, Pdgfb, Pick1, Pkn2, Prkch, Rps6ka4, Runx3, Sik3, Snrk, Stk17b, Stk24, Stk26, Stk38, Tbk1, Tesk2, Tnik, Tssk6, Ywhaz

Shown not to apply (4):
- Ptk7 (PTK7 protein tyrosine kinase 7): acts upstream of or within, IDA PMID:15019986
- Coq8b (coenzyme Q8B): involved in, ISS
- Trib2 (tribbles pseudokinase 2): involved in, ISS
- Tbck (TBC1 domain containing kinase): involved in, NAS PMID:15289607

Further genes annotated to more specific terms (124):
Myo3a, Htatip2, Tlr4, Ripk1, Fgfr2, Acvr1b, Prkx, Eif2ak1, Melk, Tek, Il15, Pdk3, Ulk1, Erc1, Uhmk1, Srms, Fgr, Sh2d1b2, Fam3c, Epha8, Eef2k, Egfr, Bcr, Epo, Ntrk2,
Tnk1, Ikbke, Jak3, Erbb2, Mir301, Egf, Erbb4, Alk, Prkg2, Pdgfrb, Efemp1, Pxn, Ltk, Insrr, Mapkapk5, Riok2, Prkcg, Hck, Dclk2, Pbk, Il12rb2, Pkd1, Ddr1, Ttbk2, Il12rb1,
Smg1, Hspa9, Grk1, Ptpn4, Met, Il21, Dclk3, Ddr2, Phka1, Stk33, Ghr, Camk2g, Epha3, Chuk, Myo3b, Gp6, Map3k3, Pikfyve, Reln, Pkdcc, Grk5, Prkd1, Fgfr1, Ulk2, Eif2s1,
Prlr, Tnks, Fgfr4, Ptpn6, Il24, Ephb1, Flt3, Tssk2, Cdk5r1, Bcl2, Kdr, Ttk, Blk, Elp1, Csf1r, Cdk10, Ulk3, Mapk8ip1, Aatk, Stat5a, Clk1, Smtnl1, Stk10, Hspa8, Ptk2,
Pdgfra, Clk4, Camk2b, Slc1a1, Thy1, Flt4, Usp25, Fes, Yes1, Pibf1, Ptk6, Jak2, Peak1, Lif, Osm, Il3, Saa3, Musk, Pck1, Sh2d1b1, Prl3d1, Rock1, Sbk1, Cad

GO term: protein phosphorylation
The process of introducing a phosphate group on to a protein.
Identifier: GO:0006468
Synonyms: protein amino acid phosphorylation
Parent terms: is a phosphorylation; is a protein modification process
Child terms with annotated genes: inhibitory G protein-coupled receptor phosphorylation (1); I-kappaB phosphorylation (8); JUN phosphorylation (4); regulation of translational initiation by eIF2 alpha phosphorylation (2); peptidyl-serine phosphorylation (89); peptidyl-threonine phosphorylation (35); peptidyl-tyrosine phosphorylation (82); protein autophosphorylation (166)
